# mmu04920 Adipocytokine signaling pathway

Organism: Mus musculus
Source: miEAA, miRWalk Pathways mature

microRNAs (37):
- mmu-let-7b-5p
- mmu-mir-100
- mmu-miR-101a-3p
- mmu-miR-106a-5p
- mmu-miR-106b-5p
- mmu-miR-124-3p
- mmu-miR-125b-5p
- mmu-miR-136-5p
- mmu-miR-145a-5p
- mmu-miR-149-5p
- mmu-miR-15a-5p
- mmu-miR-17-5p
- mmu-miR-181a-5p
- mmu-miR-19b-3p
- mmu-miR-20a-5p
- mmu-miR-223-3p
- mmu-miR-24-3p
- mmu-miR-26a-5p
- mmu-miR-298-5p
- mmu-miR-30e-5p
- mmu-miR-324-3p
- mmu-miR-340-5p
- mmu-miR-34b-5p
- mmu-miR-351-5p
- mmu-miR-362-5p
- mmu-miR-375-3p
- mmu-miR-425-5p
- mmu-miR-451a
- mmu-mir-483
- mmu-miR-483-5p
- mmu-miR-541-5p
- mmu-miR-696
- mmu-miR-709
- mmu-miR-758-3p
- mmu-miR-7b-5p
- mmu-miR-9-5p
- mmu-miR-93-5p
